Organism: Homo sapiens
Source: Harmonizome dataset CTD Gene-Disease Associations
Set type: disease
Association: gene-disease associations by manual literature curation
Measurement: association by literature curation

Genes (41):
- PDPK1 (3-phosphoinositide dependent protein kinase 1)
- EZH2 (enhancer of zeste 2 polycomb repressive complex 2 subunit)
- CAT (catalase)
- NOM1 (nucleolar protein with MIF4G domain 1)
- KMT2D (lysine methyltransferase 2D)
- ALK (ALK receptor tyrosine kinase)
- CLTC (clathrin heavy chain)
- PIK3CA (phosphatidylinositol-4,5-bisphosphate 3-kinase catalytic subunit alpha)
- PIK3CD (phosphatidylinositol-4,5-bisphosphate 3-kinase catalytic subunit delta)
- PIK3CG (phosphatidylinositol-4,5-bisphosphate 3-kinase catalytic subunit gamma)
- CD79B (CD79b molecule)
- CDK1 (cyclin dependent kinase 1)
- CDKN2A (cyclin dependent kinase inhibitor 2A)
- PIK3CB (phosphatidylinositol-4,5-bisphosphate 3-kinase catalytic subunit beta)
- PRDX3 (peroxiredoxin 3)
- PRDX4 (peroxiredoxin 4)
- TXNIP (thioredoxin interacting protein)
- BCL2 (BCL2 apoptosis regulator)
- ABCB1 (ATP binding cassette subfamily B member 1)
- SOD2 (superoxide dismutase 2)
- SOD3 (superoxide dismutase 3)
- RPS6KB1 (ribosomal protein S6 kinase B1)
- MALT1 (MALT1 paracaspase)
- B2M (beta-2-microglobulin)
- SEC31A (SEC31 homolog A, COPII component)
- SKP2 (S-phase kinase associated protein 2)
- CDKN1A (cyclin dependent kinase inhibitor 1A)
- RAD51 (RAD51 recombinase)
- RRM2 (ribonucleotide reductase regulatory subunit M2)
- F3 (coagulation factor III, tissue factor)
- CASP8 (caspase 8)
- TYMS (thymidylate synthetase)
- VCAM1 (vascular cell adhesion molecule 1)
- ABCC2 (ATP binding cassette subfamily C member 2)
- MCL1 (MCL1 apoptosis regulator, BCL2 family member)
- GSTM1 (glutathione S-transferase mu 1)
- THBS1 (thrombospondin 1)
- BBC3 (BCL2 binding component 3)
- PNPLA2 (patatin like domain 2, triacylglycerol lipase)
- FAS (Fas cell surface death receptor)
- CCND3 (cyclin D3)

Set: Lymphoma, Large B-Cell, Diffuse
Link: http://ctdbase.org/detail.go?type=disease&acc=MESH:D016403
